Transcription factor: RUNX2 (RUNX family transcription factor 2)
Species: Homo sapiens
Database: TransmiR v3, ChIP-seq

Level 1: binding at a predicted promoter (464):
hsa-let-7a-1, hsa-let-7a-3, hsa-let-7b, hsa-let-7d, hsa-let-7f-1, hsa-let-7f-2, hsa-mir-101-1, hsa-mir-10392, hsa-mir-10395, hsa-mir-10396a, hsa-mir-10396b, hsa-mir-10397, hsa-mir-10398, hsa-mir-10400, hsa-mir-10401, hsa-mir-10523, hsa-mir-10526, hsa-mir-10a, hsa-mir-11399, hsa-mir-11401, hsa-mir-1184-1, hsa-mir-1199, hsa-mir-1200, hsa-mir-1204, hsa-mir-1205,
hsa-mir-1206, hsa-mir-1207, hsa-mir-12114, hsa-mir-12115, hsa-mir-12116, hsa-mir-12117, hsa-mir-12119, hsa-mir-12122, hsa-mir-12124, hsa-mir-12127, hsa-mir-12128, hsa-mir-12130, hsa-mir-12133, hsa-mir-12135, hsa-mir-12136, hsa-mir-1225, hsa-mir-1227, hsa-mir-1229, hsa-mir-1231, hsa-mir-1234, hsa-mir-124-1, hsa-mir-124-3, hsa-mir-1252, hsa-mir-1255a, hsa-mir-1256,
hsa-mir-125b-1, hsa-mir-1260a, hsa-mir-1260b, hsa-mir-1268b, hsa-mir-1271, hsa-mir-128-2, hsa-mir-1284, hsa-mir-1289-1, hsa-mir-129-2, hsa-mir-1301, hsa-mir-1302-10, hsa-mir-1302-2, hsa-mir-1302-3, hsa-mir-1302-5, hsa-mir-1302-8, hsa-mir-1305, hsa-mir-132, hsa-mir-135b, hsa-mir-139, hsa-mir-141, hsa-mir-143, hsa-mir-145, hsa-mir-1469, hsa-mir-146b, hsa-mir-1470,
hsa-mir-150, hsa-mir-1538, hsa-mir-181a-2, hsa-mir-181b-2, hsa-mir-182, hsa-mir-1843, hsa-mir-190a, hsa-mir-1910, hsa-mir-196a-1, hsa-mir-197, hsa-mir-1972-1, hsa-mir-1972-2, hsa-mir-199a-1, hsa-mir-200c, hsa-mir-203b, hsa-mir-205, hsa-mir-2052, hsa-mir-2114, hsa-mir-2115, hsa-mir-2116, hsa-mir-212, hsa-mir-219a-1, hsa-mir-22, hsa-mir-221, hsa-mir-222,
hsa-mir-2276, hsa-mir-2355, hsa-mir-2392, hsa-mir-23a, hsa-mir-23b, hsa-mir-24-1, hsa-mir-24-2, hsa-mir-26a-1, hsa-mir-27a, hsa-mir-27b, hsa-mir-296, hsa-mir-298, hsa-mir-29a, hsa-mir-29b-1, hsa-mir-29b-2, hsa-mir-29c, hsa-mir-3074, hsa-mir-30c-1, hsa-mir-30c-2, hsa-mir-30e, hsa-mir-3117, hsa-mir-3124, hsa-mir-3125, hsa-mir-3133, hsa-mir-3136,
hsa-mir-3137, hsa-mir-3143, hsa-mir-3145, hsa-mir-3150b, hsa-mir-3151, hsa-mir-3159, hsa-mir-3166, hsa-mir-3170, hsa-mir-3171, hsa-mir-3174, hsa-mir-3178, hsa-mir-3179-2, hsa-mir-3179-3, hsa-mir-3180-1, hsa-mir-3180-2, hsa-mir-3180-3, hsa-mir-3180-4, hsa-mir-3180-5, hsa-mir-3183, hsa-mir-3185, hsa-mir-3186, hsa-mir-3188, hsa-mir-3190, hsa-mir-3191, hsa-mir-3193,
hsa-mir-3199-1, hsa-mir-3202-2, hsa-mir-320b-2, hsa-mir-320e, hsa-mir-330, hsa-mir-339, hsa-mir-33b, hsa-mir-3529, hsa-mir-3609, hsa-mir-3619, hsa-mir-3622b, hsa-mir-3648-1, hsa-mir-3648-2, hsa-mir-3649, hsa-mir-3657, hsa-mir-3660, hsa-mir-3661, hsa-mir-3663, hsa-mir-3670-1, hsa-mir-3670-2, hsa-mir-3670-3, hsa-mir-3670-4, hsa-mir-3671, hsa-mir-3674, hsa-mir-3675,
hsa-mir-3678, hsa-mir-3679, hsa-mir-3681, hsa-mir-3686, hsa-mir-3691, hsa-mir-3714, hsa-mir-378a, hsa-mir-378h, hsa-mir-378i, hsa-mir-3908, hsa-mir-3912, hsa-mir-3913-1, hsa-mir-3913-2, hsa-mir-3915, hsa-mir-3919, hsa-mir-3921, hsa-mir-3925, hsa-mir-3927, hsa-mir-3928, hsa-mir-3937, hsa-mir-3943, hsa-mir-3945, hsa-mir-3977, hsa-mir-3978, hsa-mir-423,
hsa-mir-4256, hsa-mir-4260, hsa-mir-4262, hsa-mir-4279, hsa-mir-4280, hsa-mir-4304, hsa-mir-4306, hsa-mir-4310, hsa-mir-4316, hsa-mir-4322, hsa-mir-4323, hsa-mir-4420, hsa-mir-4421, hsa-mir-4422, hsa-mir-4425, hsa-mir-4433a, hsa-mir-4437, hsa-mir-4439, hsa-mir-4442, hsa-mir-4444-1, hsa-mir-4451, hsa-mir-4462, hsa-mir-4464, hsa-mir-4465, hsa-mir-4470,
hsa-mir-4476, hsa-mir-4477a, hsa-mir-4481, hsa-mir-4486, hsa-mir-4487, hsa-mir-4488, hsa-mir-4489, hsa-mir-4492, hsa-mir-4496, hsa-mir-4502, hsa-mir-4505, hsa-mir-4507, hsa-mir-4508, hsa-mir-450a-1, hsa-mir-450a-2, hsa-mir-450b, hsa-mir-4513, hsa-mir-4514, hsa-mir-4515, hsa-mir-4520-1, hsa-mir-4520-2, hsa-mir-4522, hsa-mir-4526, hsa-mir-4530, hsa-mir-4537,
hsa-mir-4538, hsa-mir-4539, hsa-mir-4540, hsa-mir-4632, hsa-mir-4638, hsa-mir-4649, hsa-mir-4655, hsa-mir-4660, hsa-mir-4670, hsa-mir-4672, hsa-mir-4674, hsa-mir-4680, hsa-mir-4681, hsa-mir-4687, hsa-mir-4706, hsa-mir-4708, hsa-mir-4710, hsa-mir-4712, hsa-mir-4731, hsa-mir-4733, hsa-mir-4734, hsa-mir-4736, hsa-mir-4746, hsa-mir-4750, hsa-mir-4752,
hsa-mir-4753, hsa-mir-4757, hsa-mir-4758, hsa-mir-4761, hsa-mir-4763, hsa-mir-4767, hsa-mir-4771-2, hsa-mir-4772, hsa-mir-4773-2, hsa-mir-4779, hsa-mir-4784, hsa-mir-4794, hsa-mir-4795, hsa-mir-4796, hsa-mir-4797, hsa-mir-4799, hsa-mir-4800, hsa-mir-4803, hsa-mir-486-1, hsa-mir-492, hsa-mir-4999, hsa-mir-5002, hsa-mir-5004, hsa-mir-505, hsa-mir-5093,
hsa-mir-5186, hsa-mir-5188, hsa-mir-5190, hsa-mir-5191, hsa-mir-5194, hsa-mir-5196, hsa-mir-542, hsa-mir-548aa-2, hsa-mir-548aj-1, hsa-mir-548ak, hsa-mir-548al, hsa-mir-548au, hsa-mir-548d-2, hsa-mir-548e, hsa-mir-548f-3, hsa-mir-548f-5, hsa-mir-548h-2, hsa-mir-548h-3, hsa-mir-548h-5, hsa-mir-548o, hsa-mir-548u, hsa-mir-548z, hsa-mir-550a-1, hsa-mir-550a-3, hsa-mir-550b-1,
hsa-mir-550b-2, hsa-mir-551a, hsa-mir-551b, hsa-mir-5571, hsa-mir-5584, hsa-mir-5590, hsa-mir-563, hsa-mir-564, hsa-mir-568, hsa-mir-5681a, hsa-mir-5682, hsa-mir-5683, hsa-mir-5684, hsa-mir-5692c-2, hsa-mir-5693, hsa-mir-5696, hsa-mir-5698, hsa-mir-5703, hsa-mir-5704, hsa-mir-578, hsa-mir-5787, hsa-mir-582, hsa-mir-597, hsa-mir-603, hsa-mir-604,
hsa-mir-6068, hsa-mir-6071, hsa-mir-6073, hsa-mir-6074, hsa-mir-6080, hsa-mir-6081, hsa-mir-6083, hsa-mir-6084, hsa-mir-6089-1, hsa-mir-6090, hsa-mir-6127, hsa-mir-6129, hsa-mir-6132, hsa-mir-615, hsa-mir-625, hsa-mir-626, hsa-mir-629, hsa-mir-635, hsa-mir-636, hsa-mir-639, hsa-mir-641, hsa-mir-642a, hsa-mir-649, hsa-mir-650, hsa-mir-6500,
hsa-mir-6505, hsa-mir-6511a-2, hsa-mir-6513, hsa-mir-652, hsa-mir-6529, hsa-mir-659, hsa-mir-661, hsa-mir-663a, hsa-mir-670, hsa-mir-6722, hsa-mir-6724-1, hsa-mir-6724-2, hsa-mir-6724-3, hsa-mir-6724-4, hsa-mir-6730, hsa-mir-6736, hsa-mir-6737, hsa-mir-6744, hsa-mir-6746, hsa-mir-675, hsa-mir-6753, hsa-mir-6757, hsa-mir-6760, hsa-mir-6761, hsa-mir-6770-2,
hsa-mir-6773, hsa-mir-6777, hsa-mir-6780a, hsa-mir-6780b, hsa-mir-6782, hsa-mir-6784, hsa-mir-6785, hsa-mir-6787, hsa-mir-6788, hsa-mir-6789, hsa-mir-6791, hsa-mir-6796, hsa-mir-6805, hsa-mir-6813, hsa-mir-6815, hsa-mir-6822, hsa-mir-6823, hsa-mir-6828, hsa-mir-6829, hsa-mir-6830, hsa-mir-6834, hsa-mir-6835, hsa-mir-6841, hsa-mir-6843, hsa-mir-6853,
hsa-mir-6856, hsa-mir-6859-2, hsa-mir-6860, hsa-mir-6861, hsa-mir-6863, hsa-mir-6893, hsa-mir-7-1, hsa-mir-7-3, hsa-mir-711, hsa-mir-7112, hsa-mir-7114, hsa-mir-7152, hsa-mir-7159, hsa-mir-7162, hsa-mir-7845, hsa-mir-7846, hsa-mir-7850, hsa-mir-7851, hsa-mir-7973-1, hsa-mir-7973-2, hsa-mir-7978, hsa-mir-8052, hsa-mir-8057, hsa-mir-8063, hsa-mir-8066,
hsa-mir-8076, hsa-mir-8078, hsa-mir-8083, hsa-mir-8089, hsa-mir-9-2, hsa-mir-9-3, hsa-mir-92b, hsa-mir-938, hsa-mir-944, hsa-mir-98, hsa-mir-9851, hsa-mir-9898, hsa-mir-9903, hsa-mir-9986

Level 2: binding at a promoter supported by high-throughput data (525):
hsa-mir-3973, hsa-mir-4503, hsa-mir-4449, hsa-mir-4720, hsa-mir-6783, hsa-mir-6803, hsa-mir-4511, hsa-mir-3161, hsa-mir-6165, hsa-mir-588, hsa-mir-140, hsa-mir-7150, hsa-mir-425, hsa-mir-4458, hsa-mir-6512, hsa-mir-142, hsa-mir-19a, hsa-mir-634, hsa-mir-4469, hsa-mir-30b, hsa-mir-1288, hsa-mir-6842, hsa-mir-548aw, hsa-mir-4448, hsa-mir-4637,
hsa-mir-6866, hsa-mir-7706, hsa-mir-3179-1, hsa-mir-3176, hsa-mir-1292, hsa-mir-1273h, hsa-mir-7847, hsa-mir-6854, hsa-mir-3198-2, hsa-mir-6509, hsa-mir-5706, hsa-mir-6886, hsa-mir-1825, hsa-mir-6862-1, hsa-mir-3199-2, hsa-mir-6802, hsa-mir-6508, hsa-mir-7108, hsa-mir-93, hsa-mir-548s, hsa-mir-4721, hsa-mir-765, hsa-mir-3122, hsa-mir-3134, hsa-mir-1258,
hsa-mir-6806, hsa-mir-378d-2, hsa-mir-4485, hsa-mir-4423, hsa-mir-6874, hsa-mir-601, hsa-mir-6790, hsa-mir-607, hsa-mir-556, hsa-mir-28, hsa-mir-7976, hsa-mir-26a-2, hsa-mir-3658, hsa-mir-6894, hsa-mir-4654, hsa-mir-4479, hsa-mir-671, hsa-mir-6825, hsa-mir-1226, hsa-mir-6079, hsa-mir-5688, hsa-mir-3680-2, hsa-mir-3605, hsa-mir-7161, hsa-mir-155,
hsa-mir-2277, hsa-mir-6727, hsa-mir-6878, hsa-mir-6748, hsa-mir-647, hsa-mir-939, hsa-mir-2861, hsa-mir-593, hsa-mir-558, hsa-mir-637, hsa-mir-1178, hsa-mir-576, hsa-mir-562, hsa-mir-6862-2, hsa-mir-3618, hsa-mir-6804, hsa-mir-4523, hsa-mir-1302-4, hsa-mir-5695, hsa-mir-5692b, hsa-mir-6786, hsa-mir-1181, hsa-mir-3684, hsa-mir-3202-1, hsa-mir-4766,
hsa-mir-196a-2, hsa-mir-6769a, hsa-mir-548c, hsa-mir-619, hsa-mir-922, hsa-mir-1343, hsa-mir-4744, hsa-mir-600, hsa-mir-4440, hsa-mir-6859-1, hsa-mir-4658, hsa-mir-6817, hsa-mir-345, hsa-mir-664a, hsa-mir-1233-1, hsa-mir-3655, hsa-mir-4329, hsa-mir-4676, hsa-mir-5089, hsa-mir-4648, hsa-mir-658, hsa-mir-628, hsa-mir-767, hsa-mir-3135a, hsa-mir-548v,
hsa-mir-4308, hsa-mir-6511b-2, hsa-mir-4659a, hsa-mir-1243, hsa-mir-766, hsa-mir-2909, hsa-mir-6807, hsa-mir-6732, hsa-mir-940, hsa-mir-3653, hsa-mir-6876, hsa-mir-1294, hsa-mir-548d-1, hsa-mir-4315-2, hsa-mir-3926-1, hsa-mir-5582, hsa-mir-4639, hsa-mir-1302-11, hsa-mir-5689, hsa-mir-5585, hsa-mir-4775, hsa-mir-5000, hsa-mir-6721, hsa-mir-6778, hsa-mir-185,
hsa-mir-3652, hsa-mir-555, hsa-mir-4738, hsa-let-7i, hsa-mir-7705, hsa-mir-1233-2, hsa-mir-6832, hsa-mir-3175, hsa-mir-4673, hsa-mir-5690, hsa-mir-6857, hsa-mir-571, hsa-mir-214, hsa-mir-1539, hsa-mir-4435-2, hsa-mir-613, hsa-mir-4434, hsa-mir-19b-1, hsa-mir-6763, hsa-mir-6759, hsa-mir-3162, hsa-mir-4756, hsa-mir-6816, hsa-mir-4714, hsa-mir-6797,
hsa-mir-3917, hsa-mir-378e, hsa-mir-342, hsa-mir-3138, hsa-mir-1253, hsa-mir-1281, hsa-mir-6743, hsa-mir-6818, hsa-mir-106b, hsa-mir-7848, hsa-mir-3922, hsa-mir-199a-2, hsa-mir-548b, hsa-mir-107, hsa-mir-1273c, hsa-mir-6847, hsa-mir-7854, hsa-mir-1262, hsa-mir-6800, hsa-mir-3615, hsa-mir-6799, hsa-mir-3157, hsa-mir-4709, hsa-mir-1238, hsa-mir-6844,
hsa-mir-4480, hsa-mir-4782, hsa-mir-210, hsa-mir-4642, hsa-mir-937, hsa-mir-6879, hsa-mir-4424, hsa-mir-6504, hsa-mir-3128, hsa-mir-1913, hsa-mir-7856, hsa-mir-943, hsa-mir-203a, hsa-mir-5010, hsa-mir-5697, hsa-mir-548ar, hsa-mir-6812, hsa-mir-6751, hsa-mir-609, hsa-mir-4729, hsa-mir-581, hsa-mir-193b, hsa-mir-151a, hsa-mir-449b, hsa-mir-1254-1,
hsa-mir-6771, hsa-mir-4646, hsa-mir-4263, hsa-mir-6824, hsa-mir-6740, hsa-mir-4745, hsa-mir-4774, hsa-mir-3181, hsa-mir-580, hsa-mir-6859-3, hsa-mir-3654, hsa-mir-4452, hsa-mir-3662, hsa-mir-5001, hsa-mir-5091, hsa-mir-301a, hsa-mir-3150a, hsa-mir-4518, hsa-mir-877, hsa-mir-1285-1, hsa-mir-1248, hsa-mir-6762, hsa-mir-6502, hsa-mir-4459, hsa-mir-6883,
hsa-mir-4517, hsa-mir-6506, hsa-mir-6889, hsa-mir-612, hsa-mir-6728, hsa-mir-301b, hsa-mir-491, hsa-mir-1976, hsa-mir-3064, hsa-mir-6754, hsa-mir-643, hsa-mir-4457, hsa-mir-4748, hsa-mir-6885, hsa-mir-6758, hsa-mir-648, hsa-mir-640, hsa-mir-4777, hsa-mir-3120, hsa-mir-7110, hsa-mir-6516, hsa-mir-7111, hsa-mir-548l, hsa-mir-6881, hsa-mir-454,
hsa-mir-4804, hsa-mir-6772, hsa-mir-6858, hsa-mir-6726, hsa-mir-346, hsa-mir-620, hsa-mir-4765, hsa-mir-3614, hsa-mir-6865, hsa-mir-4633, hsa-mir-100, hsa-mir-4512, hsa-mir-621, hsa-mir-3192, hsa-mir-30d, hsa-mir-6764, hsa-mir-762, hsa-mir-4504, hsa-mir-3942, hsa-mir-6717, hsa-mir-2467, hsa-mir-4441, hsa-mir-5586, hsa-mir-3173, hsa-mir-1291,
hsa-mir-3177, hsa-mir-6849, hsa-mir-4432, hsa-mir-193a, hsa-mir-21, hsa-mir-548bb, hsa-mir-6776, hsa-mir-6798, hsa-mir-8072, hsa-mir-4741, hsa-mir-644a, hsa-mir-105-1, hsa-mir-4445, hsa-mir-20a, hsa-mir-875, hsa-mir-6075, hsa-mir-3688-2, hsa-mir-6819, hsa-mir-4317, hsa-mir-4651, hsa-mir-4726, hsa-mir-4326, hsa-mir-1180, hsa-mir-6826, hsa-mir-1255b-2,
hsa-mir-5090, hsa-mir-6892, hsa-mir-6515, hsa-mir-554, hsa-mir-6875, hsa-mir-6739, hsa-mir-4482, hsa-mir-1306, hsa-mir-769, hsa-mir-148b, hsa-mir-5587, hsa-mir-6718, hsa-mir-6767, hsa-mir-4677, hsa-mir-6848, hsa-mir-365b, hsa-mir-599, hsa-mir-624, hsa-mir-548t, hsa-mir-6840, hsa-mir-6070, hsa-mir-6821, hsa-let-7g, hsa-mir-3115, hsa-mir-3939,
hsa-mir-1224, hsa-mir-583, hsa-mir-2110, hsa-mir-6895, hsa-mir-1296, hsa-mir-3680-1, hsa-mir-8082, hsa-mir-6850, hsa-mir-4647, hsa-mir-6125, hsa-mir-6734, hsa-mir-3620, hsa-mir-548ac, hsa-mir-6882, hsa-mir-1914, hsa-mir-8075, hsa-mir-630, hsa-mir-218-1, hsa-mir-548at, hsa-mir-3666, hsa-mir-1278, hsa-mir-7107, hsa-mir-4258, hsa-mir-1908, hsa-mir-1249,
hsa-mir-1183, hsa-mir-553, hsa-mir-6880, hsa-mir-17, hsa-mir-4781, hsa-mir-6511b-1, hsa-mir-5088, hsa-mir-933, hsa-mir-5687, hsa-mir-6747, hsa-mir-4498, hsa-mir-223, hsa-mir-4473, hsa-mir-6873, hsa-mir-31, hsa-mir-586, hsa-mir-4725, hsa-mir-449c, hsa-mir-1276, hsa-mir-5192, hsa-mir-632, hsa-mir-6768, hsa-mir-3610, hsa-mir-365a, hsa-mir-130b,
hsa-mir-7853, hsa-mir-6742, hsa-mir-3153, hsa-mir-6827, hsa-mir-4296, hsa-mir-4700, hsa-mir-6511a-1, hsa-mir-548j, hsa-mir-7160, hsa-mir-6779, hsa-mir-6864, hsa-mir-1537, hsa-mir-4769, hsa-mir-760, hsa-mir-7106, hsa-mir-6766, hsa-mir-6810, hsa-mir-4453, hsa-mir-1236, hsa-mir-5047, hsa-mir-1307, hsa-mir-548as, hsa-mir-8055, hsa-mir-6833, hsa-mir-7703,
hsa-mir-3179-4, hsa-mir-6831, hsa-mir-5581, hsa-mir-4786, hsa-mir-103a-2, hsa-mir-3139, hsa-mir-484, hsa-mir-3154, hsa-mir-579, hsa-mir-616, hsa-mir-6770-3, hsa-mir-550a-2, hsa-mir-18a, hsa-let-7a-2, hsa-mir-1293, hsa-mir-921, hsa-mir-6745, hsa-mir-4506, hsa-mir-1322, hsa-mir-3651, hsa-mir-3944, hsa-mir-6755, hsa-mir-3140, hsa-mir-3910-2, hsa-mir-92a-1,
hsa-mir-6731, hsa-mir-6869, hsa-mir-8064, hsa-mir-4467, hsa-mir-3163, hsa-mir-3975, hsa-mir-3656, hsa-mir-191, hsa-mir-3677, hsa-mir-3941, hsa-mir-6888, hsa-mir-32, hsa-mir-8086, hsa-mir-146a, hsa-mir-375, hsa-mir-4688, hsa-mir-6877, hsa-mir-3165, hsa-mir-6793, hsa-mir-4663, hsa-mir-3650, hsa-mir-1909, hsa-mir-6741, hsa-mir-6775, hsa-mir-33a,
hsa-mir-591, hsa-mir-3127, hsa-mir-4749, hsa-mir-3142, hsa-mir-4755, hsa-mir-3121, hsa-mir-6801, hsa-mir-4724, hsa-mir-3909, hsa-mir-6770-1, hsa-mir-25, hsa-mir-8077, hsa-mir-7109, hsa-mir-4474, hsa-mir-6871, hsa-mir-2278, hsa-mir-128-1, hsa-mir-5096, hsa-mir-4435-1, hsa-mir-103a-1, hsa-mir-449a, hsa-mir-4657, hsa-mir-4644, hsa-mir-105-2, hsa-mir-1244-1,
hsa-mir-3130-2, hsa-mir-3960, hsa-mir-3198-1, hsa-mir-6851, hsa-mir-4315-1, hsa-mir-6846, hsa-mir-1273d, hsa-mir-548n, hsa-mir-761, hsa-mir-611, hsa-mir-4723, hsa-mir-26b, hsa-mir-101-2, hsa-mir-6124, hsa-mir-199b, hsa-mir-5003, hsa-mir-3155a, hsa-mir-4668, hsa-mir-4669, hsa-mir-1303, hsa-mir-3940, hsa-mir-4727, hsa-mir-4747, hsa-mir-638, hsa-mir-664b
